# Malignant Neoplasm Of Lip And Oral Cavity

Organism: Homo sapiens
Source: Enrichr library GeDiPNet 2023
Set type: genes associated with a disease
Resource: http://gedipnet.bicnirrh.res.in/

Genes (9):
ADH1B, CDKN2B-AS1, CLPTM1L, FAM227B, GPN1, HLA-DQB1, LAMC3, NR2F2-AS1, TRIM5
